# regulation of cardiac muscle tissue regeneration (GO:1905178)

Organism: Mus musculus
Source: miEAA, GO Annotations mature

microRNAs (1):
mmu-miR-195a-5p
